GO term: histone deacetylase complex
Species: Macaca mulatta
Database: Gene Ontology annotations
Description: A protein complex that possesses histone deacetylase activity.
Identifier: GO:0000118
Synonyms: HDAC complex
Parent terms: is a nuclear protein-containing complex; is a catalytic complex; part of nucleoplasm
Child terms with annotated genes: Swr1 complex (13); NuRD complex (17); Set3 complex (2); Rpd3L-Expanded complex (2); Sin3-type complex (12)
Aspect: cellular component
Evidence codes: IBA biological aspect of ancestor; IEA electronic annotation

Genes annotated directly (1):
- MECOM (MDS1 and EVI1 complex locus): colocalizes with, IEA

Genes annotated directly: part of, IEA (20):
- NCOR1 (nuclear receptor corepressor 1)
- CBX5 (chromobox 5)
- MIER1 (MIER1 transcriptional regulator)
- SATB2 (SATB homeobox 2)
- HDAC2 (histone deacetylase 2)
- RBBP7 (RB binding protein 7, chromatin remodeling factor)
- NRIP1 (nuclear receptor interacting protein 1)
- TBL1XR1 (TBL1X/Y related 1)
- MBD2 (methyl-CpG binding domain protein 2)
- HDAC10 (histone deacetylase 10)
- MBD3 (methyl-CpG binding domain protein 3)
- MTA2 (metastasis associated 1 family member 2)
- RERE (arginine-glutamic acid dipeptide repeats)
- SIN3A (SIN3 transcription regulator family member A)
- HDAC6 (histone deacetylase 6)
- ZNF217 (zinc finger protein 217)
- DNTTIP1 (deoxynucleotidyltransferase terminal interacting protein 1)
- MIER2 (MIER family member 2)
- HINT1 (histidine triad nucleotide binding protein 1)
- HDAC1 (histone deacetylase 1)

Genes annotated directly: part of, IBA (15):
HDAC5, MBD3L1, MIDEAS, SAP30L, HDAC9, TRERF1, A0A5F8ART4, HDAC4, LOC705273, RCOR2, HDAC7, MBD1, TBL1Y, RCOR3, RCOR1

Genes annotated directly: part of, IBA; IEA (6):
- HDAC11 (histone deacetylase 11)
- SAP30 (Sin3A associated protein 30)
- HDAC3 (histone deacetylase 3)
- TBL1X (transducin beta like 1 X-linked)
- ZNF541 (zinc finger protein 541)
- PHF21A (PHD finger protein 21A)

Further genes annotated to more specific terms (35):
ACTR6, ANP32E, BRD8, BRMS1, BRMS1L, CDK2AP1, CDK2AP2, CFDP1, CHD3, CHD4, CHD5, DMAP1, EP400, GATAD2A, GATAD2B, ING1, ING2, ING3, KAT5, KMT2E, LOC697938, MTA1, MTA3, PHF12, RBBP4,
RUVBL1, RUVBL2, SAP130, SETD5, SIN3B, SINHCAF, SRCAP, SUDS3, VPS72, ZNHIT1
